Organism: Drosophila melanogaster
Source: FlyBase phenotype annotations (phenotypic class, or the anatomical structure affected)

Genes whose perturbation gives this phenotype (15):
- Arp3 (Actin-related protein 3): Arp3<schwachling> (embryonic stage) PMID:18388318
- Arpc1 (Actin-related protein 2/3 complex, subunit 1): Arpc1<Q25st> (embryonic stage) PMID:17419994
- blow (blown fuse): blow<2> PMID:9087441
- Ced-12 (Ced-12): Ced-12<50> PMID:25684354
- kirre (kin of irre): kirre<rP298-G4> PMID:25684354
- mbc: mbc<C1> PMID:11744371; mbc<C1> PMID:9087441; mbc<C1> PMID:15342475
- Mef2 (Myocyte enhancer factor 2): Mef2<22-21> PMID:10359699; Mef2<P544> PMID:7839146
- rost (rolling stone): rost<30A> PMID:7671823; rost<unspecified> PMID:9230076
- rumi (rumi): rumi<79> (pupal stage, heat sensitive) PMID:27807076
- SCAR (SCAR): SCAR<k13811> (embryonic stage) PMID:18388318; SCAR<Δ37> (embryonic stage) PMID:18388318
- sns (sticks and stones): sns<43-49> PMID:7671823; sns<23> PMID:7671823; sns<4> PMID:7671823; 16 more
- tak (takahe): tak<V42> PMID:9755209; tak<V27> PMID:9755209
- Ubx (Ultrabithorax): Ubx<abx-1> PMID:7874495; Ubx<pbx-1> PMID:7874495; Ubx<bx-3> PMID:7874495
- Vrp1 (Verprolin 1): Vrp1<f06715> (embryonic stage) PMID:18388318; Vrp1<D30> (embryonic stage) PMID:17419994; Vrp1<D30> (embryonic stage) PMID:18388318
- WASp (WASp): WASp<1> (embryonic stage) PMID:17419994; WASp<3D3-035> (embryonic stage) PMID:18388318

Further genes annotated to more specific terms (51):
Akt, rols, Alk, Hem, Sin3A, mam, ttk, org-1, wg, siz, mib2, Rac2, jeb, rst, S, bsd, Poxm, cv, htl, Ilp6, Tpi, Pak3, vnd, insc, Pglym78,
tin, Pfk, sls, hh, sim, betaTub85D, Pax, Delta, spi, PyK, fzr, sing, hoip, tw, raw, hid, Apc2, bib, lmd, mTor, pcs, slou, N, foi, neur,
numb

Phenotype: myoblast
Muscle progenitor cell.
Identifier: FBbt:00005083
Parent terms: is a somatic precursor cell
Child terms with annotated genes: embryonic myoblast (49); embryonic precursor cell of adult muscle (11)
